Organism: Danio rerio
Source: FishEnrichr library GO Biological Process 2018
Set type: genes annotated to a Gene Ontology biological process

Genes (35):
rbpja, vegfc, nrarpb, gmfg, rbpjb, itga5, nus1, vegfd, plxnb2a.1, cxcl12b, sema3e, fmnl3, lgals2b, abca1a, lmln, nrp1a, plk2b, cxxc5a, lgals2a, mib1, hlx1, adgra2, e2f7, lef1, nrarpa,
ciao3, nostrin, hspa12b, e2f8, hapln1b, s1pr1, reck, nrp1b, sdc2, yjefn3

Set: cxcr4a
